GO term: alpha1-adrenergic receptor activity
Species: Xenopus laevis
Database: Gene Ontology annotations
Description: Combining with epinephrine or norepinephrine to initiate a change in cell activity via activation of a G protein, with pharmacological characteristics of alpha1-adrenergic receptors; the activity involves transmitting the signal to the Gq alpha subunit of a heterotrimeric G protein.
Identifier: GO:0004937
Synonyms: alpha1 adrenoceptor
Parent terms: is a alpha-adrenergic receptor activity
Aspect: molecular function
Evidence codes: IEA electronic annotation

Genes annotated directly: enables, IEA (4):
- adra1a.S (adrenoceptor alpha 1A S homeolog)
- adra1b.S (adrenoceptor alpha 1B S homeolog)
- adra1a.L (adrenoceptor alpha 1A L homeolog)
- adra1d.L (adrenoceptor alpha 1D L homeolog)
